Organism: Homo sapiens
Source: miEAA, miRTarBase mature

microRNAs (26):
- hsa-miR-4451
- hsa-miR-379-5p
- hsa-miR-6739-5p
- hsa-miR-4298
- hsa-miR-1193
- hsa-miR-4667-3p
- hsa-miR-3529-5p
- hsa-miR-3154
- hsa-miR-3605-5p
- hsa-miR-1470
- hsa-miR-1277-3p
- hsa-miR-5004-5p
- hsa-miR-642a-5p
- hsa-miR-605-3p
- hsa-miR-2392
- hsa-miR-6875-3p
- hsa-miR-6894-5p
- hsa-miR-136-5p
- hsa-miR-4668-5p
- hsa-miR-4646-5p
- hsa-miR-4650-3p
- hsa-miR-204-3p
- hsa-miR-3153
- hsa-miR-3910
- hsa-miR-885-5p
- hsa-miR-6733-5p

microRNA set: METTL1
